# transforming growth factor beta receptor binding

Organism: Xenopus laevis
Source: Gene Ontology annotations
Aspect: molecular function
Evidence codes: IEA electronic annotation

Binding to a transforming growth factor beta receptor.

Genes annotated directly: enables, IEA (6):
tgfb1.L, lefty1.L, tgfb2.L, lefty1.S, tgfb1.S, tgfb2.S

Identifier: GO:0005160
Synonyms: TGF-beta receptor binding; TGFbeta receptor binding
Parent terms: is a cytokine receptor binding
